Biotinidase deficiency
Homo sapiens, Enrichr library Rare Diseases AutoRIF Gene Lists

Set type: genes associated with a disease
Resource: https://amp.pharm.mssm.edu/geneshot/

Genes (54):
REN, ATP7A, EIF2B2, GAL, MSC, CD4, GALT, SRI, SLC19A3, MARCO, C6, AGA, SP1, SLC2A4, MAF, GJB2, CBLB, PRKAA2, CPE, MAK, IL10, COG6, TNF, EIF2B1, ACADVL,
C3, BTD, PAH, MMUT, G6PD, ACY1, CLRN1, KIT, PCCA, LAT, CBLC, MCC, BOLL, SCN1A, IVD, MT-ATP6, ABR, GJB6, SCD, UBC, MTOR, AQP4, EIF2B4, PCCB, HLCS,
PDSS2, HP, SLC5A6, C5
